pseudoxanthoma elasticum
Rattus norvegicus, Rat Genome Database disease ontology annotations

A connective tissue disease that is characterized by the accumulation of deposits of calcium and other minerals in elastic fibers, which are a component of connective tissue, this can result in changes in the skin, eyes, cardiovascular system and gastrointestinal system.

Identifier: DOID:2738
Synonyms: Groenblad-Strandberg syndrome; Gronblad Strandberg Syndrome; Incomplete Pseudoxanthoma Elasticum; PXE
Parent terms: is a autosomal recessive disease; is a vascular hemostatic disease; is a connective tissue disease; is a Skin Abnormalities; is a Genetic Skin Diseases
Child terms with annotated genes: Pseudoxanthoma Elasticum-Like Disorder with Multiple Coagulation Factor Deficiency (1); Pseudoxanthoma Elasticum, Heterozygous (1)
Evidence codes: IMP mutant phenotype; ISO sequence orthology; ISS sequence or structural similarity

Genes annotated directly (13):
- Abcc2 (ATP binding cassette subfamily C member 2): ISO from ClinVar PMID:15870973
- Xylt1 (xylosyltransferase 1): ISO from CTD; ISO from OMIM; ISO from ClinVar PMID:25741868
- Mmp2 (matrix metallopeptidase 2): ISO PMID:20541540
- Cat (catalase): onset, ISO PMID:17693525
- Abcc6<em3Qlju>: IMP PMID:28111129
- Vegfa (vascular endothelial growth factor A): susceptibility, ISO PMID:19483196
- Abcc6 (ATP binding cassette subfamily C member 6): IMP PMID:28111129; ISO from OMIM; ISO from ClinVar PMID:10811882; 9 more | susceptibility, ISO PMID:10835643
- Xylt2 (xylosyltransferase 2): ISO from OMIM; ISO from CTD PMID:16571645; ISO from ClinVar PMID:25741868
- Sod2 (superoxide dismutase 2): onset, ISO PMID:17693525
- Gpx1 (glutathione peroxidase 1): onset, ISO PMID:17693525
- Abcc6<em4Qlju>: IMP PMID:28111129
- Eln (elastin): ISO PMID:1936214; ISO PMID:7524808
- Abcc6<em2Qlju>: IMP PMID:28111129

Shown not to apply (1):
- Abcc6 : no association, ISO PMID:16835894

Further genes annotated to more specific terms (1):
- Ggcx (gamma-glutamyl carboxylase)
